UMP kinase activity
Homo sapiens, Gene Ontology annotations

Catalysis of the reaction: ATP + UMP = ADP + UDP.

Identifier: GO:0033862
Parent terms: is a nucleoside monophosphate kinase activity
Aspect: molecular function
Evidence codes: IBA biological aspect of ancestor; IDA direct assay; IEA electronic annotation

Genes annotated directly (3):
- AK9 (adenylate kinase 9): enables, IBA
- CMPK1 (cytidine/uridine monophosphate kinase 1): enables, IDA PMID:11912132; IBA; IEA
- CMPK2 (cytidine/uridine monophosphate kinase 2): enables, IDA PMID:17999954
